Organism: Mus musculus
Source: Enrichr library ChEA 2022
Set type: target genes near binding peaks of a transcription factor in ChIP experiments
Resource: https://maayanlab.cloud/chea3/

Genes (1600):
Abhd2, Cacna1h, Abcg8, Rps10, Cdca7, Dppa3, Luzp1, Rxra, Crygn, Zfand5, Dlc1, Rbx1, Rhoc, Ppp2r5a, Prpsap1, Chpf2, Cuedc1, Dcps, Insig1, Zfp1, G3bp1, Slc45a4, Hnrnpul1, Diras2, Usf1,
Ifngr2, Sox9, Tex14, Ifitm1, Arl5b, Ing1, Dnajb5, Akna, Mmp16, Batf3, Bmp8a, Kdelr3, Lama1, Fam20b, Nrp2, Poli, Col6a2, Pdss2, Fnbp1, Arl15, Pcolce, Aagab, Tmem17, Kctd14, Rasa3,
Inpp5e, Dysf, Nfatc4, Rnase10, Casp14, Sack1a, Ccdc91, Arhgdib, Reep5, Mcm7, Smpdl3b, Tigd5, Tle3, Hs6st1, Aff1, Prkag1, Hoxc6, Col17a1, Rnf24, Ankrd13b, Axl, Npy2r, Gtf2a2, Hsp90aa1, Frrs1,
Myo18a, Abi2, Six2, Dcaf12, Ptpn14, Lef1, Fam180a, Hmg20b, Vmac, Lrrtm2, Irf2bp2, Cald1, Slc35e1, Plxna1, Xtbd1, Snrnp35, Ywhaq, Ehbp1, Aebp1, Hsph1, Chd2, Ptpn13, Krtap3-2, Sez6, Tcf7l2,
Fkbp14, Lhx1, Lasp1, Wnk1, St6gal1, Syt4, Igdcc4, Pitpnc1, Erlin2, Maf1, Sars2, Lrfn4, Dpf2, Tbc1d14, Fen1, Prkcsh, Trim45, Aen, Ugdh, Nfia, Kcns3, Ptch1, Col2a1, Camk2a, Mrps7,
Ino80, Mdm2, Prr3, Cdc5l, Sh3bp4, Mxra8, Wnt3a, Cox15, Tor1aip2, Tpm3, Glipr2, Atp6v0a4, Gtf3c6, Itgav, Ankrd1, Ccdc136, Kremen1, Tbx18, Rab31, Pcdhgc5, Mall, Prdm12, Aff3, Pdk2, Eif5b,
Ccr4, C1galt1, Slc25a39, Rnf149, Rac2, Enc1, Tsks, Rasl11b, Apobec2, Spag1, Tmem64, Got2, Sebox, Hexim1, Gng2, Loxl2, S100a16, Xdh, Tpra1, Cdk14, Wdr5, Plaur, Ccnd1, Hsd17b14, Phc2,
Dctn6, Aaas, Polr3h, Phldb2, Abcc1, Vcam1, Rab40c, Itpk1, Mmp2, Myof, Cpa1, Rras, Clcf1, Mlph, Il12b, Hrh1, Timcc, Slc10a7, Il17rd, Tprn, Fmod, Il17ra, Gpc6, Ms4a10, Dhrs7,
Cirbp, Echdc3, Adamtsl4, Rad51ap1, Rap2b, Nsmce4a, Stat5a, Coro1c, Bcl7b, Atp13a3, Scnn1a, Cd151, Polr1a, Lsm3, Scara5, Dguok, Panx3, Cxcl12, Aspscr1, Pkd1, Atf6, Phlpp1, Fzd7, Fosb, Slc26a2,
Tmem100, Dynlrb1, Nfil3, Gpr84, Insc, Dio1, Eapp, Cpne2, Gramd1b, Muc5b, Idh1, Gstm1, Agrp, Mpp4, Aplp2, Ppbp, Gtpbp3, Map2k7, Osgin1, Hhipl1, Adprhl1, Snd1, Tnrc6a, Nckap5l, Prr7,
Rd3, Cnn3, Srrm2, Slc12a9, Vdr, Arf3, Camk2d, Rdh14, Tspan4, Pdxdc1, Arl2, Trim16, Nck2, Ngf, Eif3c, Omp, Adamts4, Ankrd39, Fscn1, Csnk1g1, Asxl1, Rnf19a, Krt84, Map1lc3b, Txlnb,
B4galt1, Card10, Ano8, Kif5c, Trpv4, Ttyh3, Sdc3, Rsad1, Spsb2, Epgn, Postn, Dctn1, Ptprs, Pef1, Sdc4, Cobl, Slc44a4, Crabp2, Mafk, Cbx1, Mnt, Ppp1r1b, Uxs1, Iqgap3, Mkln1,
Ywhaz, Chrnd, Wdr93, Cebpd, Calm1, Supt4a, Nop58, Kif18b, Gtf3c5, Stau1, Tekt3, Fbxl2, Pvr, Rin1, Clk3, Mdfi, Cnksr3, Cdh3, Arid5b, Lrrc8c, Mylip, Tbccd1, Ubtd1, Kdm5b, Msl1,
Lrch1, Rfc4, Npepps, P2rx4, Mrpl43, Ddr1, Oaz2, Ptk2, Atp2b4, Mmd, Cnot8, Col8a2, Prx, Lrrc20, Suds3, Hes7, Ugp2, Gulp1, Meis1, Rhov, Nod1, Shisa4, Il34, Chrna1, Acot11,
Abi3, Srbd1, Egr2, Eif5a, Pik3ip1, Pdgfra, Myo19, Msgn1, Limk2, Morn4, Wdr89, Mmp28, Col1a1, Arf5, Sqstm1, Arhgef3, Pds5a, Wdr35, Sh3bgr, Bin1, Chrm4, Hip1, C2, Metrnl, Trappc9,
Lsp1, Abcd3, Emilin1, C1s1, Sntb2, Slc25a12, Tns3, Tbata, Abca2, Laptm5, Gabrr2, Pif1, Lrrc30, St7, Map2k1, Cd276, Mmp14, Ranbp3, Htra1, Rbm39, Mcts2, Cfh, Tbc1d12, Capn5, Tor1aip1,
Wdr13, Hmgcl, Cdc42bpa, Eng, Pyroxd1, Tm9sf4, Uqcr10, Cdc14a, Zdhhc16, Usp22, Mbtps1, Ppp1r9b, Cdk5rap1, Rpl18a, Mapk1, Golph3, Eef1a1, Gas6, Nup214, Mrps18a, Fn1, Cdc27, Cplx3, Myl12b, Lum,
Plcxd1, Rps28, Nol6, Cuta, Mrm1, Tsc22d3, Tacc1, Slc38a2, Adra1b, Trim41, Kcp, Ywhag, Snx27, Scgb1a1, Uvrag, Mtmr10, Numbl, Rxfp3, Flt4, Tarbp2, Fgfr1, Laptm4a, Bcat2, Pdgfc, Pcna,
Hoxc12, Mrpl34, Park7, Plat, Ythdc1, Inpp5k, Btbd19, Lnpep, Pdcd4, Nipbl, Ric8b, Muc20, Fpgs, Flcn, Magohb, Dagla, Zc3h4, Tap2, Tulp4, Cldn12, Gpr183, Lims1, Slc39a13, Gse1, Hnrnpf,
Rin3, Hnrnph1, Anp32a, Klhl33, Dido1, Supt5, Bcdin3d, Actg1, Thg1l, Taf5l, Entpd3, Snx7, Slc26a7, Nbeal1, Fkbp11, Zfp91, Rgmb, Rars2, Srgap2, Adm, Pnldc1, Btg2, Haus1, Syt5, Id3,
Map3k14, Snapc4, Notch1, Birc2, Cpa5, Nf2, Glcci1, Vma22, Col5a1, Stx16, Nfib, Gprin3, Mdk, Tmem119, Chid1, Lgals2, Tm4sf1, Vasn, Mtpn, Emp3, Ttl, Vim, Slc10a6, Ptgis, Hbp1,
Inf2, Prkar2a, Tnxb, Rhoq, Chmp4b, Gsn, Pstk, Rbm4b, Zc3h15, Ankrd35, Avpi1, Ccnyl1, Ctxn3, Tln2, Ercc1, Tpm2, Nptn, Ahcyl1, Btbd1, Nmi, Plg, Rab2a, Ssbp2, Igsf8, Tjap1,
Rara, Traf5, Rabggtb, Kank2, Parp8, Birc5, Cdrt4, Flnb, Hspb8, Cldn11, Trim39, Ctdsp1, Nr4a3, Ctss, Ubap2, Tmed6, Mgat4b, Prdx3, Amdhd2, Ppm1g, Rem1, Baiap2, Pdpn, Cnih2, Akap8l,
Aatk, Eya1, Slc25a1, Rpl26, Rfx8, Notum, Oxa1l, Zfhx3, Pgrmc2, Macrod1, Fbxl16, Anxa2, Armc9, Lrrc4, Fbxl14, Prkaa2, Cd300e, Grhl3, Megf9, Lzts2, Taco1, Tab1, Evi2b, Dcaf7, Rasgrf1,
Tmem205, Itgb3, Kif2c, Tuba1c, Dag1, Ppp2r5c, Foxk1, Eef1g, Bag5, Ldhd, Plxdc2, Nfat5, Sh3pxd2b, Irs1, Smtn, Ccl7, S100b, Dnm1, Ssbp4, Irf1, Thnsl1, Foxp1, Socs1, Nvl, Cdk6,
Fhl2, Bhlhe40, Serpina9, Cimap1c, Fam20a, Csnk1g2, Cdk17, Pign, Arhgap31, Nudt4, Arid2, Cbfb, Rhbdd2, Rps20, Gsto1, Ifne, Ptpn3, Rimklb, Nr4a2, Trpm6, Baz1b, Camta2, Sstr5, Slc6a7, F2rl1,
Adra1d, Chd4, Ptrh1, Dstyk, Smyd4, Znrf4, Rab27b, Timp2, Hoxa1, Arhgef19, Dclre1c, Tmem67, Slc6a4, Rdm1, Tmem107, Ttll8, Serpinh1, Slc35b2, Cyth2, Fbln2, Ibtk, Tnfsf10, Pde12, Ntan1, Adi1,
Troap, Zfp36l2, Atp6v0a1, Slc44a3, Rnf103, Cln6, Plcl2, Lancl2, Saa2, Usp47, Fth1, Thra, Lgals1, Crebl2, Brwd1, Crlf2, Mark3, Sav1, Sirt4, Gxylt2, Ilk, Uso1, Spc24, Acad11, Pygo2,
Camk2n1, Mybphl, Slc35b1, Fst, Cd9, Arhgap4, Olfml2b, Mrpl45, Nup98, Maf, Ap3d1, Tnfsf15, Phgdh, Nupr1, Padi2, Alpl, Prpf4, Slc3a2, Adam32, Pkp4, Pdp1, Tmem70, Pde8a, Rrm2, Actn1,
Aldh3b1, Myh9, Tmsb4x, Pltp, Gsg1, Ptx3, Ppil3, Socs3, Fbp2, Anxa5, Rabepk, Azin1, Tmem134, Ptpn1, Ak2, Mtpap, Nr1d1, Mrps28, Fosl1, Slc25a37, Ehd1, Slc25a23, Arhgef17, Dusp3, Drc8,
Ino80d, Fosl2, Nr1h4, Map2k3, Cdc14b, Bbs2, U2af2, Mrps26, Fkbp10, Veph1, Mex3b, Lrp8, Kat2b, Myo7a, Pim3, Letm2, Oat, Rbm34, Pold2, Actb, Ssb, Gas2, Amotl2, Cspg4, Wtap,
Clca1, Ralgds, Mocs1, Hyal2, Sult6b1, Vstm2l, Tmem41b, S100a6, Afap1l2, Spp1, Chsy1, Mcm3, Dhx16, Arid3a, Ttc3, Slmap, Plscr2, Gpsm1, Npm1, Ccdc80, Sap30, Plekhf1, Slc37a3, Bid, Nans,
Tom1, Ebf3, Cyb5r3, Klf4, Pim1, Lima1, Cd2ap, Pmp22, Ptprj, Hao2, Hacl2, Rnf181, Sphk1, Galm, Nfu1, Kdm3a, Mesp2, Actr2, Thap6, Ercc6, Dpp3, Peli3, Surf6, Cdc34, Pfdn2,
Tnrc6c, Tnfsf8, Tagap, Pitpnm3, Hnrnpul2, Pigz, Wls, Zxdc, Zfyve27, Mpzl1, Col3a1, Pik3cb, Gnai2, Cep72, Daam2, Egfl7, Slc25a28, Krt81, Vcp, Dkk3, Prmt7, Afmid, Epc1, Smg7, Spag7,
B4galt5, Myc, Ncald, Otx1, Ppfibp1, Gls, Ube2s, Nudt9, Alas1, Sh3glb1, Glt8d2, Glis2, Sphk2, Iqck, Cnpy1, Flywch1, Fhod1, Nipa1, Gas7, Phlda3, Il23r, B4galnt3, Osr1, Phlda1, Smtnl2,
Nfe2l1, Sh3gl1, Npepl1, Asap1, B4galt3, Rfx5, Ly96, Mlxip, Fkbp1a, Itgb7, Pabpc1, Myh3, Fnbp4, Itsn1, Ifrd2, Pdk1, Tbcc, Cry1, Tle1, Tspan17, Lmna, Sertad2, Ifi30, Ksr1, Snai2,
Junb, Cpa4, Fads3, Gtf2a1, Adcy7, Nme4, Clec11a, Psmc2, Ccl11, Klhl30, Krt33a, Ccdc124, Prkar1a, Igf2bp3, Hhat, Nqo1, Clic4, Irx5, Atl3, Cc2d2a, Gja5, Cntrob, Tmem216, Atg16l2, Orai2,
Hes1, Fos, Cryaa, Sertad3, Clcn3, Gjb4, Baz2a, Lrp1, Wwc1, Fmc1, Chst2, Ccdc43, Slc38a7, Tbl1x, Ap2a2, Traf4, Pnpla8, Foxj2, Rnf4, Rbm14, Mrpl11, Ptma, Trap1, Rnd3, Pdlim4,
Cdca2, St6galnac2, Stat1, Abcb8, Cic, Gga1, Fastkd5, Anp32b, Slain2, Ahnak, Tmsb10, Clic1, Syde2, Aox1, Six1, Prpf8, Nomo1, Smurf2, Tmem160, Ruvbl2, Uba2, Foxs1, Tln1, Ptgfrn, Slc25a25,
Plekhg4, Jag1, Kbtbd11, Slc22a8, Ston1, Plek2, Tmem128, Sh3rf2, Cit, Tram2, Ryk, Pxdn, Strn, Men1, Pdcl3, Rcn3, Dap, Lrig2, Klc2, Chn2, Tiam2, Scx, Arhgap10, Arhgap19, Clp1,
Poldip2, Arfgap3, Lfng, Otos, Dnm1l, Rfc1, Hjurp, Brf1, Slc25a29, Kcmf1, Wnt9a, Kcns2, Ddx23, Ppp3ca, Nek8, Sh3rf3, Zfyve21, Glrx, Jdp2, Lamb2, Bmf, Cpsf7, Art4, Slc35f5, Atad2,
Rbbp5, Foxf2, Atp8b2, Skil, Rad23a, Cdk12, Tgif1, Aldh2, Ier5, Trmt112, Dctd, Usp2, Galnt10, Mrc2, Ndrg1, Nt5c2, Csk, Ttc7b, Pgam1, Lmcd1, Kdm4a, Eppk1, C1rl, Clpx, Atp6v1g1,
Psrc1, Dlst, Zfp36l1, Pan3, Agpat3, Cks2, Cacnb3, Acacb, Whrn, Srpk2, Stk11, Crot, Cutc, Snta1, Pja2, Tmem123, Dpy19l4, Zbtb22, Tpm4, Nme7, Cdkn1b, Ppm1f, Kctd10, Mrps23, Jund,
Nnmt, Mcl1, Arhgap28, Ptn, Id2, Cmbl, Ptprcap, Krt35, Med15, Slc35a1, Memo1, Krt39, Cux1, Tnrc18, Avl9, Kctd7, Lpcat2, Sparc, Mrgprd, Rnaseh2a, Max, Mex3c, Plekhj1, Tmem43, Ect2,
Tmpo, Ccr10, Clip1, Mt4, Tifa, P2rx7, Synpo, Krt8, Gamt, Capza2, Pdlim2, Wbp2, Pla2g3, Drc2, Ch25h, Cyb561, Coq10a, Pkd2, Ltbr, Sesn2, Jup, Ssr2, Trim56, Papln, Sgca,
N4bp2, Yif1a, Nnat, Pknox2, Klf7, Gtf2i, Abtb2, Abca12, Hus1, Cdc42ep1, Sdc1, Sgms1, Gprc5a, Zbtb7a, Thbs1, Utrn, Ncam1, Slit3, Nab2, Notch2, Cap1, Ocel1, Mcfd2, Morn1, Notch3,
Ap2s1, Osbp, Aqp1, Creld1, Taf8, Ndufs2, Repin1, Habp2, Vegfa, Pacsin2, Mat2a, Klf3, Aqp11, Atp10a, Lrrc32, P4ha3, Slc25a4, Nt5dc3, Mgp, Hsp90ab1, Ripk4, Pkp2, Txnrd1, Mta1, Spen,
Trim26, Ggta1, Tgfbr1, Gpr155, Rarg, Tpm1, Epha4, Hrh3, Uhrf2, Lif, Lifr, Endou, Gdf2, Nuak1, Secisbp2l, Ralgapa2, Col9a1, Lgals3, Cdk10, Pelo, Ilkap, Bace1, Igfbp4, Mrfap1, Npvf, Csrp3,
Cyp1b1, Nrbf2, Fbf1, Mdp1, Pelp1, Samd9l, Rhob, Lpar2, Bnip2, Gpr176, Ostc, Tdrd1, Tomm20, Tbx3, Brpf1, Prr15l, Zc3h7a, Klc1, Ralbp1, Axin1, Sos1, Rab23, Snx8, Capn2, Ephb2,
Zfhx4, Angel2, Sertad1, Pex19, Trappc3, Serpine1, Rassf5, Arhgef10l, Rps19, Cd2, Arhgap30, Dazap2, Comp, Triobp, Nmt2, Slc1a7, Daam1, Ifit2, Tlr5, Chst12, Rsl1d1, Otud1, Bbc3, Olfml3, Baz2b,
Cntf, Phex, Xpo1, Pappa2, Sys1, Col1a2, Pacs2, Lrrfip1, Crk, Spns2, Cbx7, Ifnb1, Wdr19, Uck2, Ccdc9, Rnf157, Lclat1, Tle6, Tulp1, Hexim2, En1, St6galnac6, Dlat, Usf2, Fads1,
Wnt16, Hipk2, Fbxw11, Scn1b, Crtc1, Snx30, Fam98a, Rtn4, Traf7, Prickle2, Frmd6, Csrp1, Rab8a, Dclk3, Hnrnpd, Polq, Cyp20a1, Pgpep1l, Stat3, Tnfrsf12a, Psmc3, Pyroxd2, Pigt, Cyp26a1, Nktr,
Tmem171, Tanc1, Duoxa2, Aebp2, Ttpal, Tesk1, Ndc80, Pfn1, Sf3a3, Ece1, Pwp2, Plekhg6, Fgd2, Anxa1, Tmem50b, Per1, Tnfrsf1b, Usp46, Igfbp5, Mybpc3, Galntl5, Gxylt1, Aicda, Bahcc1, Cpa2,
Lin54, Nkx3-1, Bgn, Ppp2r5d, Ccng2, Kif21b, Eif4e, Amigo2, Cd164, Rab12, Pkd2l2, Vps52, Pkn3, Rpl19, Cox19, Csad, Stub1, Dcaf5, Maz, Angpt4, Eif4g3, Polr2j, Mdh1, Wars2, Cacybp,
Angptl2, Crem, Evi5, Lst1, Got1l1, Pick1, Dhx30, Nanog, Atf7, Smndc1, Mpv17l, Pglyrp1, Mgrn1, Pou2f2, Gk5, Oxt, Purb, Clasp1, Foxred2, Ptk7, Dbnl, Nckap1, Arl4d, Slc29a2, Pknox1,
Smarcal1, Ldha, Ppp2r5b, Katnal1, Psma3, Srf, Cldn15, Gng5, Txndc11, Ublcp1, Rab17, Akap6, Smchd1, Ppp1r3b, Cdc42ep3, Rac1, Gpr63, Tgm2, Brd2, Rab5c, Fbxo30, Sp2, Upf1, Adh5, Echs1,
Rln1, Gdf7, Phldb3, Adamts1, Cdkn1a, Ier5l, Col8a1, Hk2, Pcbd2, Hspa9, Gins3, Evi5l, Birc6, Matk, Prr5l, Agl, Pnpla6, Polg, Nfe2, Esyt1, Kcns1, Cacna1g, Bcar1, Phf12, Fcer1g,
Sec14l1, Adamts14, Slc7a5, Vkorc1l1, Dusp8, Wipi1, Agap3, Shf, Dzip1l, Sox6, Mapt, Scpppq1, Pcgf6, Nck1, Phyh, Smarce1, Nxf1, Arpc3, Rnf13, Fads2, Eif1, Fmo1, Ezh2, Nup50, Ier3,
Ltbp1, Ier2, Mknk2, Usp48, Fas, Alx4, Slc39a10, Ncaph2, Dusp1, Dmp1, Ncor2, Zmiz1, Cdc42, Oit3, Rcor2, Wnt10b, Hspg2, Ifitm3, Krtap4-7, Tmem204, Kcnk6, Slc39a3, Nsun4, Ccnt2, Klhdc8a,
Ap3m2, Rab11a, S100a11, Gata3, Oas3, Pdgfrb, Cartpt, Lctl, Asph, Csde1, Dlgap2, Zyx, Txnrd2, Wee1, Usp44, Glipr1, Tacstd2, Acvr1, Prrx2, Nucks1, Tug1, Lman1l, Acbd4, P4hb, Fgf7,
Polm, Cd300lb, Myo1g, Trdmt1, Ncs1, Tmem65, Htra3, Ccdc85c, Spata13, Usp31, Ubtd2, Rab5a, Fam171a2, Adnp2, Gtpbp1, Spast, Hspa8, Pgap3, Tmod3, Ttbk2, Nup160, Slc20a1, Vat1, Trim17, Sp7,
Fkbpl, Tsc22d2, Plod3, Ccdc102a, Cnn2, Ythdf3, Ppp1r14b, Mta2, Il1rl1, Masp1, Tomm7, Vgll3, Shkbp1, Ssbp3, N4bp1, Tmem62, Capns1, Psma6, Kcnj12, Antxr1, Lekr1, Ppp1r15b, Apol6, Nudt3, Kdm2b,
Angptl4, Ston2, Prpf38b, Tac4, Agbl5, Dlg4, Fbrs, Dok4, Sec24d, Trim8, Myo5c, Crbn, Tbc1d16, Tapbp, Snx17, Tmem86a, Dusp5, Prodh, Tagln2, Gcnt1, Stk24, Tnc, Msh3, Ctbs, Ccdc24,
Sgce, St3gal5, Irak3, Mprip, Plcb4, Samhd1, Gbe1, Mfsd11, Socs7, Wsb2, Ildr1, Herc4, Fads6, Rpl3, Zc3h7b, Casp2, Tef, Rsrc1, Krtcap2, Ptpn12, Csrnp1, Gnaq, Sfrp2, Aktip

Gene set: RUNX2 24764292 ChIP-Seq MC3T3 Mouse
Study: PMID:24764292
